placental growth factor receptor activity
Sus scrofa, Gene Ontology annotations

Combining with placental growth factor (PlGF) receptor ligand and transmitting the signal across the plasma membrane to initiate a change in cell activity.

Identifier: GO:0036332
Synonyms: placental growth factor-activated receptor activity; PlGF-activated receptor activity
Parent terms: is a transmembrane receptor protein tyrosine kinase activity
Aspect: molecular function
Evidence codes: IEA electronic annotation

Genes annotated directly (1):
- FLT1 (fms related receptor tyrosine kinase 1): enables, IEA
